Organism: Homo sapiens
Source: Gene Ontology annotations
Aspect: biological process
Evidence codes: IDA direct assay; ISS sequence or structural similarity

Genes annotated directly (2):
- FOXC1 (forkhead box C1): involved in, ISS
- GTF2B (general transcription factor IIB): involved in, IDA PMID:9841876

GO term: positive regulation of core promoter binding
Any process that activates or increases the frequency, rate or extent of core promoter binding.
Identifier: GO:1904798
Synonyms: up regulation of core promoter binding; up-regulation of core promoter binding; upregulation of core promoter binding
Parent terms: is a positive regulation of transcription regulatory region DNA binding
